Organism: Gallus gallus
Source: Gene Ontology annotations
Aspect: biological process
Evidence codes: IEA electronic annotation

Genes annotated directly: involved in, IEA (4):
- GART (phosphoribosylglycinamide formyltransferase, phosphoribosylglycinamide synthetase, phosphoribosylaminoimidazole synthetase)
- GARTL (phosphoribosylglycinamide formyltransferase, phosphoribosylglycinamide synthetase, phosphoribosylaminoimidazole synthetase like)
- PPAT (phosphoribosyl pyrophosphate amidotransferase)
- SHMT1 (serine hydroxymethyltransferase 1)

Further genes annotated to more specific terms (4):
HPRT1, ADA, APRT, LOC769866

GO term: purine nucleobase biosynthetic process
The chemical reactions and pathways resulting in the formation of purine nucleobases, one of the two classes of nitrogen-containing ring compounds found in DNA and RNA, which include adenine and guanine.
Identifier: GO:0009113
Synonyms: purine base anabolism; purine base biosynthesis; purine base biosynthetic process; purine base formation; purine base synthesis
Parent terms: is a purine nucleobase metabolic process; is a nucleobase biosynthetic process; is a purine-containing compound biosynthetic process
Child terms with annotated genes: purine nucleobase salvage (4); adenine biosynthetic process (3); guanine biosynthetic process (2); hypoxanthine biosynthetic process (2)
